# ETV1 (ETS variant transcription factor 1)

Organism: Homo sapiens
Source: TransmiR v3, ChIP-seq

Level 1: binding at a predicted promoter (210):
hsa-mir-1197, hsa-mir-3198-2, hsa-mir-23a, hsa-mir-3927, hsa-mir-3668, hsa-mir-4678, hsa-mir-563, hsa-mir-6875, hsa-mir-543, hsa-mir-3134, hsa-mir-3648-1, hsa-mir-10401, hsa-mir-4726, hsa-mir-4289, hsa-mir-200b, hsa-mir-591, hsa-mir-130a, hsa-mir-12117, hsa-mir-4508, hsa-mir-10396a, hsa-mir-28, hsa-mir-1302-3, hsa-mir-411, hsa-mir-9898, hsa-mir-4699,
hsa-mir-1909, hsa-mir-3619, hsa-mir-3940, hsa-mir-12131, hsa-mir-5702, hsa-mir-6738, hsa-mir-3185, hsa-mir-181b-2, hsa-mir-584, hsa-mir-33b, hsa-mir-4505, hsa-mir-3064, hsa-mir-4673, hsa-mir-4728, hsa-mir-582, hsa-mir-7846, hsa-mir-7850, hsa-mir-4304, hsa-mir-548s, hsa-mir-3912, hsa-mir-6842, hsa-mir-3159, hsa-mir-29b-2, hsa-mir-200c, hsa-mir-1302-10,
hsa-mir-761, hsa-mir-124-3, hsa-mir-141, hsa-mir-4298, hsa-mir-1843, hsa-mir-572, hsa-mir-12122, hsa-mir-125b-1, hsa-mir-3913-1, hsa-mir-151b, hsa-mir-4515, hsa-mir-379, hsa-mir-299, hsa-mir-4681, hsa-mir-7847, hsa-mir-26b, hsa-mir-3150a, hsa-mir-6857, hsa-mir-4655, hsa-mir-3143, hsa-mir-4731, hsa-mir-4632, hsa-mir-6730, hsa-mir-2392, hsa-mir-4660,
hsa-mir-197, hsa-mir-3605, hsa-mir-323a, hsa-mir-3675, hsa-mir-494, hsa-mir-6785, hsa-mir-4645, hsa-let-7a-1, hsa-mir-6510, hsa-mir-12132, hsa-mir-661, hsa-mir-5692c-2, hsa-mir-335, hsa-mir-1469, hsa-mir-3648-2, hsa-mir-3190, hsa-mir-1225, hsa-mir-4530, hsa-mir-30a, hsa-mir-4733, hsa-mir-7-2, hsa-mir-4757, hsa-mir-10396b, hsa-mir-3609, hsa-mir-6777,
hsa-mir-12119, hsa-mir-6724-1, hsa-mir-4683, hsa-mir-1284, hsa-mir-5787, hsa-mir-1302-2, hsa-mir-6504, hsa-mir-6124, hsa-mir-3621, hsa-mir-4734, hsa-mir-200a, hsa-mir-7-3, hsa-mir-181d, hsa-mir-6829, hsa-mir-4705, hsa-mir-4280, hsa-mir-3193, hsa-mir-4642, hsa-mir-6762, hsa-mir-5584, hsa-mir-1976, hsa-mir-6823, hsa-mir-6724-2, hsa-mir-4437, hsa-mir-329-2,
hsa-mir-12128, hsa-mir-29c, hsa-mir-6732, hsa-mir-3180-5, hsa-mir-4420, hsa-mir-10392, hsa-mir-6887, hsa-mir-4322, hsa-mir-27a, hsa-let-7d, hsa-mir-3913-2, hsa-mir-619, hsa-mir-561, hsa-mir-1538, hsa-mir-380, hsa-mir-6889, hsa-mir-10526, hsa-mir-4755, hsa-mir-5186, hsa-mir-3671, hsa-mir-93, hsa-mir-548e, hsa-mir-5698, hsa-mir-9986, hsa-mir-3153,
hsa-mir-106b, hsa-mir-329-1, hsa-mir-4710, hsa-mir-429, hsa-mir-12136, hsa-mir-151a, hsa-mir-1179, hsa-mir-5047, hsa-mir-1193, hsa-mir-4444-1, hsa-mir-495, hsa-mir-4729, hsa-mir-4674, hsa-mir-25, hsa-mir-3183, hsa-mir-5690, hsa-mir-1182, hsa-mir-4761, hsa-mir-4425, hsa-mir-6505, hsa-mir-6529, hsa-mir-612, hsa-let-7f-1, hsa-mir-8059, hsa-mir-1471,
hsa-mir-2681, hsa-mir-101-1, hsa-mir-4690, hsa-mir-320e, hsa-mir-3128, hsa-mir-3679, hsa-mir-12129, hsa-mir-6719, hsa-mir-658, hsa-mir-4706, hsa-mir-181a-2, hsa-mir-4999, hsa-mir-7854, hsa-mir-6846, hsa-mir-4308, hsa-mir-3620, hsa-mir-8057, hsa-mir-4688, hsa-mir-24-2, hsa-mir-7853, hsa-mir-132, hsa-mir-6724-4, hsa-mir-7112, hsa-mir-4648, hsa-mir-4638,
hsa-mir-758, hsa-mir-181c, hsa-mir-6853, hsa-mir-3170, hsa-mir-1180, hsa-mir-212, hsa-mir-4746, hsa-mir-6859-2, hsa-mir-6724-3, hsa-mir-6787

Level 2: binding at a promoter supported by high-throughput data (106):
- hsa-mir-126
- hsa-mir-30d
- hsa-mir-4657
- hsa-let-7i
- hsa-mir-553
- hsa-mir-4435-1
- hsa-mir-1296
- hsa-mir-6741
- hsa-mir-711
- hsa-mir-6859-3
- hsa-mir-765
- hsa-mir-3177
- hsa-mir-5697
- hsa-mir-4644
- hsa-mir-6869
- hsa-mir-4750
- hsa-mir-6511b-1
- hsa-mir-4777
- hsa-mir-4727
- hsa-mir-3607
- hsa-mir-6797
- hsa-mir-1236
- hsa-mir-29b-1
- hsa-mir-6844
- hsa-mir-581
- hsa-mir-6752
- hsa-mir-5091
- hsa-mir-4258
- hsa-mir-4435-2
- hsa-mir-1288
- hsa-mir-5001
- hsa-mir-3140
- hsa-mir-4457
- hsa-mir-146a
- hsa-mir-103a-1
- hsa-mir-30b
- hsa-mir-3116-1
- hsa-mir-6816
- hsa-mir-6854
- hsa-mir-6516
- hsa-mir-3656
- hsa-mir-4646
- hsa-mir-1302-11
- hsa-mir-3666
- hsa-mir-4723
- hsa-mir-640
- hsa-mir-637
- hsa-mir-6831
- hsa-mir-186
- hsa-mir-4763
- hsa-mir-29a
- hsa-let-7a-2
- hsa-mir-4467
- hsa-mir-6837
- hsa-mir-3611
- hsa-mir-3142
- hsa-mir-628
- hsa-mir-223
- hsa-mir-6802
- hsa-mir-6834
- hsa-mir-4459
- hsa-mir-6733
- hsa-mir-4730
- hsa-mir-100
- hsa-mir-6873
- hsa-mir-4667
- hsa-mir-6847
- hsa-mir-550a-2
- hsa-mir-762
- hsa-mir-1200
- hsa-mir-1539
- hsa-mir-6868
- hsa-mir-1268b
- hsa-mir-6874
- hsa-mir-1281
- hsa-mir-6751
- hsa-let-7a-3
- hsa-mir-4769
- hsa-mir-6742
- hsa-mir-4485
- hsa-mir-6803
- hsa-let-7b
- hsa-mir-6894
- hsa-mir-611
- hsa-mir-659
- hsa-mir-5090
- hsa-mir-4295
- hsa-mir-21
- hsa-mir-1248
- hsa-mir-3157
- hsa-mir-548ar
- hsa-mir-6726
- hsa-mir-1266
- hsa-mir-6878
- hsa-mir-6859-1
- hsa-mir-4742
- hsa-mir-5089
- hsa-mir-6804
- hsa-mir-6895
- hsa-mir-1277
- hsa-mir-4506
- hsa-mir-4422
- hsa-mir-6872
- hsa-mir-671
- hsa-mir-4512
- hsa-mir-4453
